Foot Ulcer
Homo sapiens, Enrichr library DisGeNET

Set type: genes associated with a disease
Resource: https://www.disgenet.org

Genes (11):
- HIF1A (hypoxia inducible factor 1 subunit alpha)
- CALCA (calcitonin related polypeptide alpha)
- TGFB2 (transforming growth factor beta 2)
- OPRM1 (opioid receptor mu 1)
- CRP (C-reactive protein)
- TGFBR2 (transforming growth factor beta receptor 2)
- TGFBR1 (transforming growth factor beta receptor 1)
- TGFB1 (transforming growth factor beta 1)
- HSPA1B (heat shock protein family A (Hsp70) member 1B)
- F3 (coagulation factor III, tissue factor)
- TGFB3 (transforming growth factor beta 3)
